# chr4 6713518 6717718

Organism: Sus scrofa
Source: miEAA, miRBase Cluster precursor

microRNAs (2):
ssc-mir-30b, ssc-mir-30d
